Disease: autosomal dominant nonsyndromic deafness 22
Species: Xenopus tropicalis
Database: Alliance of Genome Resources disease annotations
Description: An autosomal dominant nonsyndromic deafness that is characterized by postlingual onset with high frequency progressive hearing loss and has material basis in mutation in the MYO6 gene on chromosome 6q14.
Identifier: DOID:0110552
Synonyms: autosomal dominant deafness 22; AUTOSOMAL DOMINANT NONSYNDROMIC HEARING LOSS 22; deafness, autosomal dominant nonsyndromic sensorineural 22; DFNA 22; DFNA22
Parent terms: is a autosomal dominant nonsyndromic deafness; is a familial hypertrophic cardiomyopathy
Evidence codes: IEA electronic annotation

Associated genes (1):
- myo6 (myosin VI): implicated via orthology, IEA based on MYO6 (Hsa), Myo6 (Mmu)
